3-sulfino-L-alanine: proton, glutamate antiporter activity
Drosophila melanogaster, Gene Ontology annotations

Enables the transfer of a solute or solutes from one side of a membrane to the other according to the reaction: 3-sulfino-L-alanine (cysteinesulfinate) (out) + H+(in) + L-glutamate(in) = 3-sulfino-L-alanine(in) + H+(out) + L-glutamate(out).

Identifier: GO:0000514
Parent terms: is a sulfur amino acid transmembrane transporter activity; is a dicarboxylic acid transmembrane transporter activity; is a proton transmembrane transporter activity; is a neutral L-amino acid transmembrane transporter activity; is a modified amino acid transmembrane transporter activity; is a amino acid:monoatomic cation antiporter activity
Aspect: molecular function
Evidence codes: IDA direct assay

Genes annotated directly (1):
- aralar1 (aralar1): enables, IDA PMID:33497735
